Organism: Homo sapiens
Source: ChEA3, Enrichr query co-occurrence library
Content: the 300 genes that most often appear with the factor in gene lists submitted for enrichment analysis

Co-occurring genes (299):
HOOK1, CHD6, CADPS2, EGR1, FZD9, NCOA3, CACNA1A, NBEA, SERPINB8, KIF5C, DPYSL2, DDR2, AURKB, LPAR1, LRIG1, FOS, ADCY1, KIF1A, NELL2, CHEK2, CNTN1, PDPK1, PXDN, ZDBF2, PTP4A3,
N4BP2, METAP2, PCDHB16, PLPPR3, PPP1R9A, EPHA4, BHLHE40, GABRB3, CAMK2N1, TENM1, FADS1, PREX2, HOOK2, PTPRZ1, DCLK1, MRTFA, PCLO, TXNIP, SEMA3E, NRXN1, ABCA1, ATP1B2, ENPP5, HNRNPU, ZNF462,
TET1, LHFPL3, PKN1, NTRK2, VSNL1, LGALSL, SEMA5A, KIF5A, AASS, NMNAT2, FRAS1, ARID5B, NPTX1, CDH19, COLEC11, SLIT2, IL17RD, ITM2C, VAT1L, ARHGAP42, ANK3, KCNMA1, SHISA2, NR4A1, LONRF2,
PPM1E, ETV1, CDKN1A, SYNE1, MAP1B, DUSP5, NPPC, CCND2, NRCAM, FXYD6, EPAS1, LGALS12, NR4A2, RORA, PRUNE2, SNCA, SYT14, RYR2, SORBS1, AHNAK, PRKCB, NFIB, NFASC, HECA, ADGRV1,
CELSR1, PEG10, RUNX1T1, STRIP2, GNAO1, AKAP12, AHI1, SYT1, CYFIP2, FGD4, SYTL2, GULP1, PCDH9, DUSP12, FAM171B, SYT13, PSD3, UNC5D, ZBTB16, DUSP6, FAM107A, CCBE1, EPHA7, XRCC2, FGFR2,
SORL1, PTCH1, PGAP1, KIT, DLEC1, GPM6B, EGR2, CACNA2D3, RIMKLA, GNG4, CRMP1, CXCL10, GPRC5B, TMTC1, PPM1K, IRS2, NEGR1, FOSB, CNKSR2, ROBO2, FKBP14, FGFR1, KIF21A, CD200, IQGAP2,
TGFBR3, OLFM2, EDIL3, CHRM3, ADAM22, SESN3, SYNE2, NECAB1, DDX11, SV2B, PEG3, PNMA2, SMIM29, DNM3, TNIK, CA2, PLPP3, PLEKHB1, GNPDA1, DPYSL3, IGFBP5, CXXC1, NR3C2, YPEL2, IGFBP3,
TMEM245, RGS2, PLCB1, RAP1GAP2, POLR2D, RASGRP1, NLGN1, TNC, ITPR1, ARHGEF7, RTN1, EGR3, KLF12, EPHB1, VCAN, NCALD, PCDH7, ADD2, STOX2, FBXO32, NAP1L3, DDIT4, SSTR2, SFMBT2, RRAGD,
AUTS2, MLF2, PCDHGA5, XK, CADM2, RAB6B, PRKCA, CLU, PPM1L, ATP8A1, NDRG1, SOAT2, PTPRD, UCHL1, CHN1, GRIA2, MIGA1, ARHGAP26, SBK1, CAMKV, ATP1A2, TOX, RASGEF1A, FGF13, PRKAR2B,
CKB, GATM, PLCB4, VSIG2, BCL11A, GRK3, SLC7A2, LRRN3, CADPS, SALL2, LCOR, CREBRF, SYNM, ABCB1, SEMA6A, BTG2, SNAP25, WNK2, NRN1, UGT8, RPRM, MED12L, TINAGL1, RAP1GAP, CDON,
SGK1, ERBB4, HIF3A, FAM184A, CAMK4, FAM124A, CCN2, DST, SOX2, JUN, VGF, CTTNBP2, NCAM2, ATF3, HSPA4L, INSIG1, MTUS1, NRXN3, PGM2L1, SCN3B, SPOCK2, PLXNA1, JAKMIP2, PDK4, ARHGAP20,
ABTB3, FMN1, ANK2, GPX3, RCAN2, ARFGEF3, CTDSP2, METAP1, DNER, RASL11B, LRCH4, DUSP4, ST6GAL1, CACNA1B, ZMAT3, PLCH1, SHANK2, TSC22D3, TRAF3, PRICKLE2, TSPAN7, MATN2, ENPP2, INA

Transcription factor: ZNF483 (zinc finger protein 483)
